Organism: Homo sapiens
Source: miEAA, miRPathDB GO Biological process mature

microRNAs (20):
- hsa-miR-223-3p
- hsa-miR-101-3p
- hsa-miR-6870-3p
- hsa-miR-140-5p
- hsa-miR-21-5p
- hsa-miR-199a-5p
- hsa-miR-200b-3p
- hsa-miR-128-1-5p
- hsa-miR-2277-5p
- hsa-miR-200a-3p
- hsa-miR-429
- hsa-miR-1-3p
- hsa-miR-494-3p
- hsa-miR-34a-5p
- hsa-miR-181a-5p
- hsa-miR-128-2-5p
- hsa-miR-96-5p
- hsa-miR-206
- hsa-miR-200c-3p
- hsa-miR-29b-3p

microRNA set: eye morphogenesis
